Category: Cell cycle: chromosome dynamics: other
Species: Caenorhabditis elegans
Database: WormCat

Genes (14):
- spdl-1 (Spindly-like protein spdl-1)
- ctf-8 (Ctf8)
- sep-1 (Separin homolog sep-1)
- csc-1 (Chromosome segregation and cytokinesis defective protein 1)
- eco-1 (N-acetyltransferase ESCO2)
- cdc-48.1 (Transitional endoplasmic reticulum ATPase homolog 1)
- gid-7 (CTLH domain-containing protein;WD_REPEATS_REGION domain-containing protein)
- mau-2 (Maternal uncoordinated protein 2)
- dsb-2 (Double-Strand Break factor)
- bir-1 (Chromosomal passenger complex protein bir-1)
- cdc-48.3 (ATPase family protein 2 homolog)
- T06D8.2 (UVR domain-containing protein)
- cdc-48.2 (Transitional endoplasmic reticulum ATPase homolog 2)
- coh-1 (Rad21/Rec8-like protein C-terminal eukaryotic domain-containing protein;Rad21_Rec8 domain-containing protein)
